Organism: Macaca mulatta
Source: Gene Ontology annotations
Aspect: biological process
Evidence codes: IBA biological aspect of ancestor; IEA electronic annotation

Genes annotated directly: involved in, IBA (6):
- MAP2 (microtubule associated protein 2)
- MAP4 (microtubule associated protein 4)
- MAP7 (microtubule associated protein 7)
- MAP7D1 (MAP7 domain containing 1)
- MAP7D2 (MAP7 domain containing 2)
- MAP7D3 (MAP7 domain containing 3)

Genes annotated directly: involved in, IEA (4):
APC, FNTB, HDAC6, IGBP1

Further genes annotated to more specific terms (38):
- DYNLT2B (dynein light chain Tctex-type 2B)
- CLXN (calaxin)
- DRC2 (dynein regulatory complex subunit 2)
- TPPP2 (tubulin polymerization promoting protein family member 2)
- TACR3 (tachykinin receptor 3)
- SEMG2 (semenogelin 2)
- SPINLW1 (epididymal peptidase inhibitor)
- SELENOI (selenoprotein I)
- TTC21B (tetratricopeptide repeat domain 21B)
- CFAP43 (cilia and flagella associated protein 43)
- A0A5F8AN13
- BBS4 (Bardet-Biedl syndrome 4)
- GAS2L2 (growth arrest specific 2 like 2)
- IQCF1 (IQ motif containing F1)
- DNAAF1 (dynein axonemal assembly factor 1)
- CCR6 (C-C motif chemokine receptor 6)
- TACR1 (tachykinin receptor 1)
- GRK2 (G protein-coupled receptor kinase 2)
- TEX101 (testis expressed 101)
- BORCS5 (BLOC-1 related complex subunit 5)
- CATSPER1 (cation channel sperm associated 1)
- MKKS (MKKS centrosomal shuttling protein)
- RUFY4 (RUN and FYVE domain containing 4)
- KIF9 (kinesin family member 9)
- CFAP69 (cilia and flagella associated protein 69)
- ADAM7 (ADAM metallopeptidase domain 7)
- TACR2 (tachykinin receptor 2)
- OR4M1 (olfactory receptor, family 4, subfamily M, member 1)
- DEFB1 (defensin beta 1)
- TRIM58 (tripartite motif containing 58)
- CFAP298 (cilia and flagella associated protein 298)
- BBS2 (Bardet-Biedl syndrome 2)
- STK11 (serine/threonine kinase 11)
- TTLL6 (tubulin tyrosine ligase like 6)
- CFAP45 (cilia and flagella associated protein 45)
- CFAP20 (cilia and flagella associated protein 20)
- PRDM14 (PR/SET domain 14)
- CFAP206 (cilia and flagella associated protein 206)

GO term: regulation of microtubule-based movement
Any process that modulates the rate, frequency, or extent of microtubule-based movement, the movement of organelles, other microtubules and other particles along microtubules, mediated by motor proteins.
Identifier: GO:0060632
Parent terms: is a regulation of microtubule-based process
Regulates: regulates microtubule-based movement
Child terms with annotated genes: regulation of cilium movement (31); regulation of organelle transport along microtubule (3); regulation of intraciliary retrograde transport (3); regulation of retrograde axon cargo transport (1)
